Organism: Mus musculus
Source: MSigDB 2026.2.Mm, Mammalian Phenotype Ontology

Members (8):
- Casp3 (caspase 3)
- Cdc14a (CDC14 cell division cycle 14A)
- Myo6 (myosin VI)
- Pls1 (plastin 1 (I-isoform))
- Rdx (radixin)
- Synj2 (synaptojanin 2)
- Triobp (TRIO and F-actin binding protein)
- Usp53 (ubiquitin specific peptidase 53)

Gene set: MP_FUSED_OUTER_HAIR_CELL_STEREOCILIA
coalescence of the nonmotile, actin-filled specialized microvilli (stereocilia) normally arrayed on cochlear outer hair cells, often resulting in giant stereocilia
Exact source: MP:0004528
